# PER3 (period circadian regulator 3)

Organism: Homo sapiens
Source: RegNetwork

Targets (17):
- SP1 (Sp1 transcription factor)
- CSNK1E (casein kinase 1 epsilon)
- RBX1 (ring-box 1)
- SKP1 (S-phase kinase associated protein 1)
- FBXW11 (F-box and WD repeat domain containing 11)
- CSNK1D (casein kinase 1 delta)
- CLOCK (clock circadian regulator)
- CUL1 (cullin 1)
- SKP1P2 (SKP1 pseudogene 2)
- CRY1 (cryptochrome circadian regulator 1)
- CRY2 (cryptochrome circadian regulator 2)
- PER3 (period circadian regulator 3)
- BTRC (beta-transducin repeat containing E3 ubiquitin protein ligase)
- NPAS2 (neuronal PAS domain protein 2)
- PER1 (period circadian regulator 1)
- PER2 (period circadian regulator 2)
- BMAL1 (basic helix-loop-helix ARNT like 1)
